Neurodevelopmental Disorders
Homo sapiens, Enrichr library DisGeNET

Set type: genes associated with a disease
Resource: https://www.disgenet.org

Genes (206):
ACKR3, ADCY5, ADCYAP1, ADCYAP1R1, ADNP, ADRA1A, ADRA2B, AFF2, AFF3, AHI1, ANK2, ANK3, ANKRD11, APH1B, ARID1B, ARSD, ASH1L, ASTN2, ASXL3, ATP1A3, AVP, BANF1, BCL11A, BDNF, BRS3,
CACNA1A, CACNA2D3, CASK, CD38, CDC42BPB, CDKL5, CERT1, CHD7, CNTN4, CNTNAP1, CNTNAP2, CPA6, CTNNB1, CUL3, CX3CR1, CXCR6, CXXC1, DDX3X, DEAF1, DHX30, DISC1, DLG2, DLG4, DLGAP1, DOCK8,
DSCAM, DUSP2, DYRK1A, EDNRA, EEF1A2, EHMT1, EIF2B2, EIF3A, EIF4G1, ELN, ELP4, EPG5, EZH2, FAM124B, FBXW7, FMR1, FOXG1, FOXP1, FOXP2, FZD9, GABBR2, GABRB3, GDI1, GIGYF2, GPHN,
GPR42, GRIN2A, GRIN2B, GTF2IRD1, HACE1, HCFC1, HIVEP3, HMGN1, HPRT1, HTT, ILF2, ITPR1, KATNAL2, KCNA2, KCNB1, KDM5B, KDM5C, KIF5C, KLF6, KMT2A, KMT2C, KMT2D, KMT2E, KMT5B, L1CAM,
LIMK1, LMX1B, LPAR2, LRRTM1, MBD5, MCPH1, MECP2, MED13L, MEF2C, MEG3, MICU2, MIR219A1, MTOR, MYT1L, NCKAP1, NDE1, NDEL1, NR1H2, NRG3, NRXN1, NTNG1, NTNG2, OXT, PARD3B, PAX5,
PHF2, PHF21A, PHF8, PHOX2B, PLK1, PLXNB1, POGZ, PPM1D, PPP2R5D, PSMG1, PTCHD1, PTEN, PTK7, PTPN11, RAI1, RBFOX1, RELN, RHOBTB2, RIMS1, RNF2, ROBO1, RPL10, SATB2, SCN2A, SCN8A,
SETBP1, SETD1A, SETD2, SETD5, SH2B1, SHANK2, SHANK3, SHROOM4, SLC35A2, SLC6A1, SLC6A3, SMARCA1, SMARCA4, SMC3, SNORD116@, SNORD14B, SNORD14C, SNORD14D, SNORD14E, SNORD15A, SNORD35B, SNRPN, SOX11, SPAST, SRCAP,
SRGAP3, SSTR4, STS, STXBP1, SYNGAP1, TANC2, TBL1XR1, TBR1, TCF4, TCF7L2, TNRC6B, TPH2, TRIM32, TRIO, TRIP12, TSC1, TSC2, UBE3A, USP7, VPS13B, WAC, WASH6P, WASHC1, WDFY3, WDR45,
WDR62, ZBTB18, ZBTB20, ZC3H4, ZFX, ZNF292
